obstructive nephropathy
Rattus norvegicus, Rat Genome Database disease ontology annotations

A kidney disease characterized by kidney damage and dysfunction resulting from urinary tract obstruction.

Identifier: DOID:0070314
Synonyms: CON; congenital obstructive nephropathy
Parent terms: is a kidney disease
Evidence codes: ISS sequence or structural similarity

Genes annotated directly (3):
- Mocos (molybdenum cofactor sulfurase): ISS from MouseDO
- Exoc5 (exocyst complex component 5): ISS from MouseDO
- Aqp2 (aquaporin 2): ISS from MouseDO
